Organism: Homo sapiens
Source: Enrichr library Rummagene signatures
Set type: gene sets mined from supplementary tables of open-access papers
Resource: https://rummagene.com/

Labelled up (1702):
CDC123, NOBOX, HIF3A, USP17L12, DSP, GARNL3, CCT7, USP17L29, UROS, COL10A1, MGP, WASH6P, GPX4, ANKRD11, ATAD3B, ZCCHC18, MTHFR, CCDC167, MYMK, CLDN7, ANKRD66, PTRHD1, TMEM151B, NKX2-3, GPX1,
OR5H1, NDUFC2, PTPRC, EXOSC3, RPS19BP1, KIR2DP1, GH1, ELOVL6, PPARGC1B, SLC25A4, KIR2DS4, SACS, ZSCAN30, LCE1E, ACR, CA6, LRRC8E, SPRR2A, RPL37AP8, KRTAP4-11, WDR97, RPL21, CHMP1A, USP17L18, TMEM40,
MMP17, CELF2, TRIO, IL18RAP, AARSD1, OR5H8, NUDC, EIF3B, SPRY4, SCUBE1, BRPF1, STN1, H4C4, EIF2D, BTN2A2, MOV10, ZNF316, RECK, PDZK1IP1, LCOR, SERPINA1, KRTAP10-10, CNTD1, IL17RA, H4C3,
EDC3, CKB, ARRDC2, SCRN1, TERT, SLURP1, KRT7, ZSCAN25, ABL1, TRPM6, COQ8A, LCE3B, TCP11X2, TMEM240, APCDD1, CCDC57, KRT18, JPT1, RHOQ, ZNF623, MAP3K6, PSMC3, AKR1C2, UGT2B28, SSX9P,
H4C15, CEBPA, IRF8, APOBEC3D, COX6B2, GSTM5, NKAPL, SORCS3, NMRAL1, NARF, SERF2, ARHGAP10, WDR83, BLCAP, SLC17A4, RGS22, DCUN1D2, ISX, MICOS13, FCGR2B, YJEFN3, PDPK1, DCT, NUTM2F, FEM1A,
RETREG2, HELZ2, GP9, TMEM65, BRK1, VWCE, SERP2, CT45A3, GSN, PEBP1, GPR88, CREB3L3, RPS6KA4, KRTAP10-3, MOB3C, ERI3, ANP32E, KRT20, CT45A5, CCHCR1, WDR44, ZCCHC12, P3H3, CLDN19, GYPE,
EIF4A1, PRKCZ, TSPAN4, FCMR, PPP1R7, KIR2DL5A, VAX2, RPS15A, LRPAP1, CHST5, PI4KA, RPL26L1, SCGB3A2, VPS8, GPR180, SPRR2F, KRTAP10-4, SNRPB, PADI2, TRIM61, SCGB1A1, RPL31, MOG, SMARCA1, AKR1B15,
PLXNB2, PDCD11, HMBOX1, ADAMTS19, USP17L20, RPL18, ODF2, ARL2, BIN1, ACSM5, KIF17, RARA, DOK7, PTMS, NDUFA11, TTLL1, DENND2B, WDR27, LRP3, SSX6P, PPFIBP1, LAIR1, RBMS1, PHF10, TYMP,
TTC7A, NADSYN1, STKLD1, USP17L28, ATP13A2, MACROD2, NUDT11, POU5F1B, PSMG3, AQP12B, ITGB5, KLHL6, SERPING1, USP17L30, AMN, B4GALNT4, AUP1, GALNT11, GTSE1, KCNN4, CBX7, ZMAT5, PRODH, HTR6, APOL2,
DAB1, SETSIP, KRTAP3-1, PPM1B, FLII, KRTAP5-10, RUSF1, NELFA, CBX6, CRYBB2, UNC45A, ZNRF2, FAM178B, POLE4, TPTEP2-CSNK1E, PPIB, CFAP263, CYC1, FOXK2, IGSF9B, AKR1C4, KRTAP10-8, MUC17, ZNRF4, IVD,
LARP4B, H4C13, IQSEC2, KLF12, RAP1GAP2, OR2H1, FRMPD3, FPGS, FUOM, GRIK3, ACOT7, CIB3, ABHD16A, FCGR2A, AK1, CT47A11, RBM14, CDH16, BNIP1, FBXO48, NFASC, IFIT1, KAT2A, NCKAP5, BCAP31,
TMED3, UGT2B15, KRT6C, SNRNP25, MAEA, CLU, SELENOP, TG, NSUN5, SAP30BP, SPATA33, MAGEC2, NOP16, TCFL5, SIVA1, YWHAE, PREB, MUC4, HAUS8, PRRG1, TRAPPC1, CDC45, H4C12, TAPBP, CP,
NDUFC2-KCTD14, PDIA2, E2F7, DST, ST3GAL1, ARL6IP1, WIPI2, SLC35F6, KRTAP2-3, SOD3, ZCCHC14, NDUFS7, KIAA0513, SFXN5, SPEM1, CYP24A1, MCAT, WDFY4, ARL16, IFT43, AURKAIP1, IL10RB, MT-CO2, SNX33, SYNGAP1,
LRRC19, ZBTB17, KIR2DL1, BRSK2, ENTPD6, QSOX2, SSTR1, TRAPPC12, LCE3A, USP17L17, SNAPC5, REG3G, ZC3HAV1, VSIG10L, SUGP1, SERINC5, OLFM4, AKR1C3, ANKRD13C, MESP1, OLFML2A, TAS1R3, H4C8, XRN2, SNRPA,
GEM, ADAD2, RPL36A, SSX2, PDXK, NRF1, SEL1L, PTH2, TUBAL3, ETV2, UBN1, PPP2R2D, GGTLC1, ITGBL1, HACE1, OTUB1, THADA, MAT1A, PLP1, MYLK, PRH1, NFKBIB, PCDHB9, USP37, XKR4,
TBPL1, MYOZ3, PRH2, TNK1, POLR3D, PSPC1, ALDH1A1, FOXP3, RMDN1, COQ6, CT47A3, PILRB, TRIM11, WASH2P, CASTOR3P, IGSF1, POLR2I, NSUN5P2, SHFL, MUC1, WNK4, NBAS, AGER, IDH3G, H4C1,
RRAS2, RTBDN, SSX4, TRMO, HRH3, TRAFD1, DGAT1, EIF6, SIPA1, CDC40, SUN5, ATXN2L, OMP, DPH2, SAMD11, CIB1, SLFN13, MEX3D, UGT1A6, HP, DCLK2, PIN1, SQSTM1, GGT3P, PI4K2A,
HTT, NUDT18, DCTD, IYD, CCNT1, SPAG7, KRTAP9-8, FBXO11, GJA4, CADPS, CD4, SUGP2, BOLA2, ACY3, TNNC1, H4C14, PPM1N, KRTAP9-9, SCAP, ZFTA, SMG6, COMMD4, MAPK13, TLE6, SFTPA1,
ADGRG7, HDGF, ABO, CTU1, P2RX3, MAST3, PQBP1, TUFM, SMG5, XCR1, CSNK2A3, BTN2A3P, USP17L27, CELA3A, DMWD, TBL1X, AKT2, CT47A4, COMT, ZNF646, KIR3DL3, EIF3G, DOCK6, PRKY, IL1B,
SPACA1, AXIN2, KCNC2, RTN4RL2, SUSD4, GNG13, GNAO1, KRTAP4-6, PRSS1, AGBL3, PANX2, MRGPRE, DTNA, BEX2, AAK1, TAGLN2, VPS26C, NUTM2A, CT45A9, UBE2J2, ZHX3, GCDH, HNRNPU, CRYBA2, SPRR2B,
IL36G, EDN3, GTPBP6, ULBP2, PDE6G, WASH3P, FEN1, MISFA, FBXW2, S100A9, PRLH, ACTN4, RPL39, USP17L6P, FAM53B, H4C6, OR10H2, WNT3A, ILKAP, ST8SIA1, ADGRL2, IFT27, HSBP1L1, ENDOV, ATP5MJ,
MORC2, MRPL54, DACT1, VPS16, FKBP10, SCEL, HAUS3, SLX9, INKA2, POLM, CT47A1, GAMT, POM121B, NDUFA10, PRKX, SPRR4, SDCBP2, TNC, NUTM2E, PLCG2, PEX16, RHOBTB2, PRSS3P2, EIF2B4, KCNMB3,
SPNS3, PTPA, KIRREL2, KRTAP3-3, NOS2, LRCOL1, TPTE, KRTAP10-2, KIR2DL4, ELP5, RIMS4, ADRM1, FIBCD1, TPTE2, YBEY, ADAM12, SET, SAMD4A, ELAPOR2, CELF5, ERBB2, RBP4, TECR, SV2C, CDC20,
SULT1A3, SLC25A42, FREM1, CCDC7, ENO4, CALML5, SLC7A5, GCHFR, MED11, HS3ST5, MYG1, ZNF512B, CCDC107, ARHGEF11, SUV39H1, ST14, TM6SF2, RBM10, ZNF687, NEGR1, TSPAN10, ADGRE1, URB1, HS6ST2, GNAZ,
HBG2, HSPB9, NHERF2, ABCF1, CSF1, U2AF1L4, OTOS, NEUROG3, RAMP1, SEC23B, PPP1R14D, SFTPA2, USP17L3, CHMP7, ULBP3, FUS, IL1RN, PPP1R13B, MOB3B, ECH1, RAD9A, MCRS1, SCO1, PRB2, CSHL1,
DHDDS, KRT78, ADGRB2, WASH4P, COL11A2, CUEDC2, CCL19, FAM3D, RUNX1, LMAN1L, CD81, SDCCAG8, CT45A2, PIK3C2B, PLA2G7, CHRNA7, MIER2, DLG2, LCN8, PCDHB10, SPSB4, KLF14, LRRC74B, CYBC1, ZCCHC24,
RPS20, UNKL, POU3F1, FCRL2, LY86, BRF2, FHOD3, COA3, TBX10, DDIT4, HOXA10, LGR6, MEF2D, SPRR2G, IGFBP1, H4C11, VAV1, BRD7, CIBAR1, UPF3A, EMP1, LEPR, PRPS1, SLC6A3, TNFRSF19,
ATRNL1, KIR2DL5B, PPP2R1A, ZDHHC22, PSMB9, DYNC2I2, CYP2R1, P2RX5, PCDHB8, DRD2, LINC02210-CRHR1, SIGLEC11, TCEA3, WDPCP, PABPC1L, R3HCC1, MYOM2, LRRN2, PTMA, CSTF3, HIP1, KRTAP5-7, EPHB2, SDHC, CT47A6,
APOBEC3H, ERCC3, FERMT1, HAS3, SMIM22, TRAPPC5, SPRR1A, RNF103-CHMP3, KEAP1, IDO1, CHAT, USP17L21, SSX7, PPDPF, PDZD8, ATP7A, CHD2, KRTAP12-2, PAFAH1B3, PVR, LCE3E, NUP93, ARMC7, ACIN1, WASHC1,
DIP2A, CARMIL2, PRDM13, EFHC2, MT-ND5, MARK4, ELF3, KIAA1671, CT47A2, SYT2, PKD1, DLK1, NAGK, TRIM44, MORN1, SULT1A1, CSNK2A1, FHOD1, ALDOB, NT5DC3, BABAM2, PCDHGA7, H4C2, NDUFA13, FARS2,
GGT1, ABCB1, TFAP4, H4C16, DLGAP3, CCDC17, CHCHD6, RASGRP4, UBA1, TAC3, TMEM250, POLR1G, CERS3, ANKDD1A, GPHB5, EXOC2, H4C9, GRIK2, EOLA1, ANXA6, REG3A, CD3G, CASTOR2, SYCE2, RNASEH1,
GPER1, ATAD3C, AHSA1, CACNA2D2, TLCD4, ATF3, TXNDC11, USP7, USP17L22, RPS9, SEMA6C, DTNBP1, BEX1, DCAF17, LINGO4, UBE4B, SIRT7, ZNF580, TMEM198, SIGLEC16, DNMT3A, KRT25, PTGES3L-AARSD1, HSH2D, F13A1,
TRIM56, FCN2, CALY, LZTS3, LTK, EPS8, KRTAP12-3, PRB1, NHLH2, USP17L13, PAH, GGA1, ZSCAN2, BRD9, SH3TC1, DEFA5, AKR1C1, LCN2, HPR, MRPL28, LSM10, WDR5, ANXA1, TXN2, TMEM200A,
CRTC1, CAMKK1, SCG5, LCE3D, NHERF4, GGT2P, FARSA, DPP4, TFE3, KIR3DL2, USP17L15, RPS12, SDC4, AMIGO3, SEC61A1, PTGS2, CT45A7, MSH5, TGFBR2, MAP2K5, SUN1, MMP19, NUDT2, YPEL1, CD3D,
BST2, HINT2, PRELID1, MUC2, STK26, PARD3, POLR2J3, MIX23, PDXP, RPL26, DMRT2, GPR152, GRHPR, PARP1, FIS1, MRPL2, MT-ATP8, USP17L4, ZFYVE9, MTSS2, SP8, CSNK1G1, UGT2B11, MAT2A, ASXL2,
DRC12, ARFRP1, PRMT2, MBOAT7, MYH14, CSH2, SSX1, ASAH2, GDPD3, PRPF31, TGFB1I1, C2CD2, TMEM174, CDCA4, KCNC3, TFF3, STXBP4, DKK3, MAML3, AQP12A, CELA3B, KRTAP9-7, SSX3, KIF26B, CD247,
DRD5, IDS, SSX8P, PER1, LYZL2, CA2, MAST2, MUC3A, MAP3K7CL, NIT1, PDE6D, OR5H2, TMUB2, SPEN, DPT, RGS16, PEBP4, TUBB3, MEDAG, STIP1, OR11A1, AQP1, ZFAND3, KRAS, PARD6A,
MTFP1, KRTAP2-1, PKLR, PLAAT5, FASTKD4, MCF2L, ARHGDIA, MDGA1, NUDT10, REP15, CLCC1, PLEKHB2, PLAGL2, RESF1, OR2AG2, DHRS13, RASSF4, SEC14L2, COX7B, BTN2A1, SRRM2, SERPINA6, DENND1A, MAD2L2, KRTAP9-3,
DBNDD2, USP49, RNPS1, SLC3A1, OR9Q1, MCC, DUOXA1, GGTLC2, WDR93, TICRR, TMED4, ZSWIM4, LRRC27, H1-7, GYPA, PTGDS, PNLIPRP1, KRTAP19-1, AGO1, BEND7, GPATCH4, HBZ, NOP56, MALRD1, SULT1A4,
NAA10, GSTM1, NPTN, STAP2, CACNA1D, PRSS3, LAIR2, YEATS2, SSX2B, RNASET2, PARP12, GLIS3, CCDC171, VWF, LEF1, MST1, CT47C1, ZNF511, CYP4X1, PPFIA1, EVA1C, POLR2J, PLEKHG5, MUC3B, SBSPON,
CT47A8, ZNF385C, TFDP1, SLF2, CCDC170, TMEM222, ALPG, GH2, MAMSTR, TRPM2, ARMCX4, WDR3, KCNJ2, DQX1, MYO18A, SLC25A39, GZF1, PAF1, ALPP, NDUFS6, TAOK2, CT47A7, RPL29, KRTAP5-2, CDCP2,
SCML4, IQGAP2, MT-ND3, ATM, ZNF335, ACE, SF3B2, LRMDA, MSH6, PHOSPHO1, GRIPAP1, TAF6L, ARPC2, TMED9, SULT6B1, ABCF2, TFDP3, EMC4, RIPK3, PRRC2B, PRR33, OR5H15, SRSF9, UFM1, ERLN,
CD47, HRH1, MT-ND2, POLR2F, LANCL3, CLPTM1L, U2AF1, KRTAP10-11, GRIK4, IRF2BPL, NR2C2AP, CAPN6, FAM171A1, LRRC73, COLGALT1, SPEG, CT45A8, NTRK2, C4BPA, ZNF503, TBATA, HOXD3, CRHR1, PAQR3, IRF2BP1,
MRPL46, HDHD5, TMEM147, DKKL1, SRRT, TMEM208, SLC9A8, PRPF40B, BUB3, CCND3, CD70, KRTAP4-12, USP22, EDARADD, RAG1, TRMT61A, DOT1L, PRAF2, PMF1, SLC4A1, OR2AG1, WAS, PRICKLE1, USH1C, ATAD3A,
FOXP4, PWP2, PCDHB14, TSFM, CABIN1, KRABD5, SHISA7, PLXND1, S100A16, DISC1, CAB39L, VSX1, PMP22, C1QTNF12, LCE1C, DHX37, HNRNPUL1, MAFA, MAOA, CSPG4, NLRC3, ENTPD4, TPP1, GATA4, TNFRSF12A,
SRRM3, SLC16A4, PRUNE2, TPRG1L, CSH1, ARID5A, AFDN, NUP42, FBLIM1, CERS1, LAMC3, NAAA, CERCAM, KANK3, IPO4, ABCA3, ANKRD54, GTF3C5, SPRR2D, NXF1, SULT1A2, OR5L2, CEP164, PMF1-BGLAP, MPPED1,
PCGF3, PCDHGA8, SNX29P2, UGT2B10, POLRMT, HPSE2, CHMP3, ESPL1, NREP, SLC15A1, RAC2, HGSNAT, GSTM2, PSMD13, RPS21, SLC6A18, ACP7, ZDHHC20, NUTM2B, IPO13, FAAP20, RPL22, KIR2DL2, LRRC55, CDHR5,
NTN1, DENND2A, FDX2, KRTAP9-4, OR4F15, NOX1, TGFBR3L, CCDC159, FCN1, CUEDC1, TNRC6C, BOLA2B, KRTAP9-6, CDK5RAP2, INF2, NRBP1, CPLANE2, MED8, KRTAP6-3, VAPA, CT45A10, KRTAP10-1, NRCAM, MECR, SREBF1,
RSPH9, SYNE2, ZC3HAV1L, MTTP, TAFA4, MPIG6B, RBM14-RBM4, KIR2DL3, IGF2, ALPI, USP17L1, RANGRF, CDH22, POLR1C, MTA2, UNC93A, GYPC, BHLHE41, APOBEC3F, DMPK, FCRL1, PMM1, TCEA2, KRT83, PSMA7,
SYNE1, IL2RG, UGT2B7, ITPR2, SYT1, KRTAP10-6, HAUS7, TCF15, PDPK2P, ITPRID1, DBF4, TSTD1, GGN, AKR1B10, DGAT2, USP17L25, ATG4D, KCNJ13, CT47A10, TRAPPC6A, WHR1, MEF2C, H4C5, UQCC1, NUTM2D,
B4GALT3, USP17L7, SNX3, TRPC6, MRPS30, PCDHA7, SLC12A4, ACTR5, HM13, USP17L26, PHB1, CT45A1, FAM193B, STPG3, KLK1, EIF5AL1, GPR161, VAMP5, ABCF2-H2BK1, EOLA2, PPIE, TMED7, SULT4A1, POM121, RPH3A,
MAGED1, ARHGAP30, EEF1D, CCR7, NAALADL2, NID2, SFT2D1, NKX1-2, SNX29, KCTD5, KRTAP6-1, CFH, TAF5L, DEFB124, TXNL4B, EIF5A, GDI2, NRXN2, ENTPD1, KBTBD11, RPL18A, THUMPD1, SMUG1, PRKAG3, CACNA1H,
ARMC9, SLC6A8, KRTAP6-2, SSX5, TMEM243, GCAT, NTNG2, PLD1, IFITM10, NSUN2, NCOA4, AIFM2, CATSPERG, PDCD1, PYGB, FTL, SMTNL2, EFNA1, CTRB1, HTR1B, ERICH4, HINFP, RASGEF1C, KIR2DS1, ADCY7,
TMEM191C, SLC9D1, TNNI3, CDK5RAP3, MRM1, SRF, ELP6, CHD5, PIP5K1A, CHMP4B, VPS18, ANKRD29, SCN5A, F7, TIMM23B, NEU4, SNX8, JTB, ACCS, LCE3C, ASPSCR1, GNA11, MAG, CYREN, VGLL4,
BEND3, CSF3R, AUTS2, POLR2J2, GYPB, PGM5, SYNC, INTS13, BMF, HK1, ACAP3, HBG1, LYZL1, CHRFAM7A, DDRGK1, ILF3, TRPM5, WASHC2A, SLC5A2, PPP4R2, KRTAP4-7, APOBEC3B, KRTAP10-12, LAMA4, CDC14C,
NDUFB7, MBD1, SLC5A11, EXOC7, RPRD2, FCGR2C, KIF26A, MMP15, SLFN11, MGMT, PPP1R14A, GALNT2, CTDP1, CTXN1, ZNF205, KRTAP10-5, WASHC2C, FAM180A, LGI4, COL16A1, TNFAIP8, SYBU, KIR3DS1, NAA11, APOBEC3G,
SSX4B, PHACTR3, ZC3H18, HTRA3, CLGN, CASS4, INTS15, CFAP74, LRFN1, KALRN, ACMSD, ARHGAP9, USP17L5, CAMP, GGTLC3, KCTD19, USP17L24, AATF, ALKBH7, MDH2, SRP68, TUBGCP3, HAS2, MSN, A4GALT,
KRT6B, CT47A5, PREPL, POM121C, PRB4, USP17L8, KRTAP9-2, KCNK15, CD209, RPL37A, IRX5, STUB1, PASK, PHF21B, RUSC2, KRTAP2-2, AACS, C2, GSAP, SEC14L4, SPATA21, REX1BD, PTGER3, WBP1L, SS18,
OR10H5, CDK5, AIP, OR5L1, CT47B1, MAB21L3, RDH5, CYP17A1, TMEM219, DUSP8, ADAMTS7, FKBPL, WNT6, SLC11A1, CASP1, TYROBP, PDE4DIP, P3H1, KIR2DS3, TMEM238, PDZD2, MED10, KLK9, APOL1, KCNH3,
HDDC2, CLDN2, TRIM39, MRPL53, ESPNL, VPS53, TCEAL9, CYP1A1, ENHO, KRTAP2-4, PSMC5, PGPEP1, CSNK1E, NUTM2G, ISLR, FBH1, UGT2B17, MYORG, USP17L11, FANCD2, CEP72, MISP, INHBC, SIGLEC10, CT47A12,
CREB3L1, KIRREL3, PKD2L1, CT47A9, UGT2B4, JADE2, RUFY1, PRSS2, WDR74, APOA1, BRD3, SPACA3, PCDHA9, TTLL11, FZD9, UTF1, HOXA9, PDE4A, CD177, LGALS2, MST1L, RHOA, RNF31, EFNA4, DMKN,
EDF1, CCDC33, PBLD, ATP8B3, RIMOC1, APOE, SSC5D, FAM50B, USP17L10, VAMP2, KRT6A, GSTZ1, SERBP1, LRRC23, AREG, CDC14B, ROR1, FOXA1, SBNO2, INTS4, PTPN7, EXOSC7, SPTAN1, SMIM17, LGALS4,
PPP6R1, CMTR1, PPP1R27, HERC2, NAT10, TRAM1, PCDHB13, PSD3, LCA5, CHMP4BP1, CHRM2, POLE, CORO6, CFAP107, PSMC4, RPL39L, ATAD5, CDC25B, TBL1Y, GET3, KCP, MFAP5, B9D1, CD44, VPS51,
ARHGEF15, CT45A6, USP17L2, KIR3DL1, DNAAF5, PDE9A, PPP2R5B, SLC17A7, CCNL2, HOPX, RGS2, PLCG1, UCP3, ARHGEF26, TMEM120B, ISG15, SLC38A12, TRIM29, ANKAR, AP1AR, GRB14, MTMR3, RBM20, IL38, BEAN1,
LMBR1L, TRAF4, ATP1A3, TFEB, ASPNAT, HLA-DMB, LCE1B, RET, KNL1, PROM1, MCUR1, RETREG1, KRTAP10-9, SMARCB1, LHX1, BUD31, ULBP1, CHST6, ACAD8, ARHGAP21, PIH1D2, C2CD4C, STXBP6, TLCD3A, EDN1,
CHAD, HSPB6, NCDN, MAN1C1, PMPCA, CCDC124, PRB3, ADAMTSL5, USP17L19, TIMM23, CHCHD5, NEBL, MYH2, RGS4, LMX1B, FADS1, SDHA, HSD17B14, POU5F1, KIR2DS2, GPSM1, PGGHG, PHPT1, TRIOBP, TSPAN11,
GUK1, PTPN18, TRUB2, FAT3, PPP4C, RHOB, COASY, RER1, SNX22, CHADL, TMED7-TICAM2, CAPZB, HDGFL1, DEFB128, CTRB2, CHERP, TMEM191B, RFT1, KIR3DP1, SSBP2, NOTCH1, IFIT1B, KATNIP, OR10H1, SECISBP2,
SF3A2, NUP62, NFKBIL1, FAM193A, OAS1, SF1, SESN2, CHKB, CINP, KIR2DS5, SDHAF2, FGG, SPEM2, DHPS, ATF2, TXNL4A, COPS7B, NFE2, TPD52L1, SSUH2, MSX2, SPRR2E, MUC6, TACO1, RAB7A,
HSPA1A, CASP3

Set: PMC5862598-oncotarget-09-13551-s002.xlsx-up And Down Aldh Pos Vs Neg P 0-Unnamed 5
Study: PMC5862598
